# phosphoribosylpyrophosphate synthetase superactivity

Organism: Xenopus tropicalis
Source: Alliance of Genome Resources disease annotations
Evidence codes: IEA electronic annotation

An inherited metabolic disorder characterized by increased synthesis of phosphoribosylpyrophosphate resulting in increased production of uric acid and purine that has material basis in X-linked recessive inheritance of mutations in PRPS1 on Xq22.3 that result in increased activity of the gene. The mild form of the disease has late-juvenile or early adult onset while the more severe form has infantile or early-childhood onset.

Associated genes (1):
- prps1 (phosphoribosyl pyrophosphate synthetase 1): implicated via orthology, IEA based on PRPS1 (Hsa)

Identifier: DOID:0111260
Synonyms: gout, PRPS-related; PRPP synthetase superactivity; PRPS1 superactivity
Parent terms: is a X-linked recessive disease; is a purine-pyrimidine metabolic disorder
